Organism: Mus musculus
Source: MSigDB 2026.2.Mm, GO molecular function

Members (209):
AI182371, Aimp1, Alkal1, Alkal2, Bmp10, Bmp15, Bmp2, Bmp3, Bmp4, Bmp5, Bmp6, Bmp7, Bmp8a, Bmp8b, C3, Ccl1, Ccl11, Ccl12, Ccl17, Ccl19, Ccl2, Ccl20, Ccl21a, Ccl21b, Ccl22,
Ccl24, Ccl25, Ccl26, Ccl27a, Ccl28, Ccl3, Ccl4, Ccl5, Ccl6, Ccl7, Ccl8, Ccl9, Cd40lg, Cers1, Cklf, Clcf1, Cntf, Cntfr, Crlf1, Crlf2, Csf1, Csf2, Csf3, Ctf1, Ctf2,
Cx3cl1, Cxcl1, Cxcl10, Cxcl12, Cxcl13, Cxcl14, Cxcl15, Cxcl16, Cxcl17, Cxcl2, Cxcl3, Cxcl5, Cxcl9, Eda, Edn1, Epo, Fam3a, Fam3b, Fam3c, Fam3d, Fasl, Fgf2, Flt3l, Gdf10, Gdf11,
Gdf15, Gdf2, Gdf3, Gdf5, Gdf6, Gdf7, Gdf9, Gh, Gm13271, Gm13275, Gm13276, Gm13283, Gpr15lg, Hc, Hmgb1, Ifna1, Ifna11, Ifna12, Ifna13, Ifna14, Ifna15, Ifna16, Ifna2, Ifna4, Ifna5,
Ifna6, Ifna7, Ifna9, Ifnab, Ifnb1, Ifne, Ifng, Ifnk, Ifnl2, Ifnl3, Il10, Il11, Il12a, Il12b, Il13, Il15, Il16, Il17a, Il17b, Il17c, Il17d, Il17f, Il18, Il19, Il1a,
Il1b, Il1f10, Il1rn, Il2, Il20, Il22, Il22b, Il23a, Il24, Il25, Il3, Il31, Il33, Il36a, Il36b, Il36g, Il36rn, Il4, Il5, Il6, Il6st, Il7, Il9, Inha, Inhba,
Inhbb, Inhbc, Inhbe, Kitl, Lefty1, Lefty2, Lif, Lifr, Lta, Ltb, Mif, Mstn, Nampt, Ndp, Nodal, Osm, Pf4, Ppbp, Prl7d1, Scg2, Sectm1a, Sectm1b, Spp1, Tgfb1, Tgfb2,
Tgfb3, Thpo, Timp1, Tnf, Tnfsf10, Tnfsf11, Tnfsf12, Tnfsf13, Tnfsf13b, Tnfsf14, Tnfsf15, Tnfsf4, Tslp, Vegfa, Wnt1, Wnt10a, Wnt10b, Wnt11, Wnt16, Wnt2, Wnt2b, Wnt3, Wnt3a, Wnt4, Wnt5a,
Wnt5b, Wnt6, Wnt7a, Wnt7b, Wnt8a, Wnt8b, Wnt9a, Wnt9b, Xcl1

Set: GOMF_CYTOKINE_ACTIVITY
cytokine activity
Exact source: GO:0005125
